Organism: Danio rerio
Source: Alliance of Genome Resources disease annotations
Evidence codes: IEA electronic annotation; TAS traceable author statement

Associated genes (1):
- cog4 (component of oligomeric golgi complex 4): implicated, TAS (b1311) PMID:30290151; TAS (b1312) PMID:30290151 | implicated via orthology, IEA based on COG4 (Hsa), cogc-4 (Cel)

Disease: Saul-Wilson syndrome
A bone development disease characterized by early developmental delay primarily involving speech, distinct facial features, short stature, brachydactyly, clubfoot deformities, cataracts, and microcephaly that has material basis in heterozygous mutation in the COG4 gene on chromosome 16q22.1.
Identifier: DOID:0111673
Synonyms: MICROCEPHALIC OSTEODYSPLASTIC DYSPLASIA; microcephalic osteodysplastic dysplasia, Saul-Wilson type; SWILS
Parent terms: is a autosomal dominant disease; is a osteochondrodysplasia
